DH domain binding
Bos taurus, Gene Ontology annotations

Binding to a DH (Dbl homology) domain of a protein. The DH domain contains three structurally conserved regions separated by more variable regions. It is composed of 11 alpha helices that are folded into a flattened, elongated alpha-helix bundle in which two of the three conserved regions, conserved region 1 (CR1) and conserved region 3 (CR3), are exposed near the centre of one surface. CR1 and CR3, together with a part of alpha-6 and the DH/PH (pleckstrin homology) junction site, constitute the Rho GTPase interacting pocket.

Identifier: GO:0097161
Parent terms: is a protein domain specific binding
Aspect: molecular function
Evidence codes: IEA electronic annotation; ISS sequence or structural similarity

Genes annotated directly (1):
- EPHA4 (EPH receptor A4): enables, ISS; IEA
